Organism: Mus musculus
Source: UniBind robust binding sites (part 6 of 6)
Method: ChIP-seq peaks with a well-placed motif match, within 1000 bases of a transcription start site; from most of the collection's experiments

Genes with a site, most supported first, continued:
Ndufb8, Hif1an, Mir6405, Mrpl43, Twnk, Sfxn3, Pdzd7, ENSMUSG00000117848, Tlx1, Poll, Dpcd, Npm3, Gm15491, Kcnip2, Pitx3, Actr1a, Wbp1l, Calhm2, Sh3pxd2a, Gm50281, Mir8090, ENSMUSG00000092966, Itprip, Cfap58, Sorcs3,
Mxi1, Adra2a, Gm32441, Gm32492, Adrb1, Vwa2, Afap1l2, Trub1, Hspa12a, Slc18a2, Gm29261, Pdzd8, Emx2, Emx2os, Prlhr, Mplkipl1, Acbd7, Frmd4a, Prpf18, Ccdc3, Dhtkd1, Proser2, Echdc3, Sfmbt2, E030013I19Rik,
Rsu1, Gm13270, Trdmt1, St8sia6, Bmi1, Spag6, Ptf1aos, ENSMUSG00000056329, 4921504E06Rik, Gm13377, Gpr158, Apbb1ip, Pdss1, ENSMUSG00000069136, Nxph2, Cacna1b, Arrdc1, Nsmf, ENSMUSG00000092845, Tor4a, Lrrc26, Dpp7, Uap1l1, Npdc1, Paxx,
Ajm1, Fcnaos, Tmem141, Kcnt1, Ubac1, Nacc2, ENSMUSG00000086779, Gm13563, Abo, Surf2, Surf1, Fam163b, Brd3os, Gm25541, Gm13421, Ppp1r26, ENSMUSG00000063611, ENSMUSG00000078061, Gfi1b, Cfap77, Ntng2, 6530402F18Rik, Med27, Slc27a4, ENSMUSG00000039798,
Pkn3, ENSMUSG00000098794, Sh3glb2, Dolpp1, Fibcd1, ENSMUSG00000050592, Plpp7, Dnm1, Ciz1, Bbln, Slc25a25, Naif1, Eeig1, Dpm2, St6galnac4, Ak1, Eng, 6330409D20Rik, Stxbp1, ENSMUSG00000085397, Niban2, Gm13523, Garnl3, Angptl2, Gm13537,
Ralgps1, ENSMUSG00000086939, Pbx3, Gsn, Ggta1, Ttll11, Lhx6, ENSMUSG00000081496, Gpr21, Nek6, Olfml2a, Wdr38, ENSMUSG00000085755, ENSMUSG00000083401, Lypd6b, Lypd6, Cacnb4, Kcnj3, ENSMUSG00000084938, 4930555B11Rik, Acvr1c, Acvr1, Upp2, Pla2r1, Itgb6,
Tbr1, Kcnh7, Slc38a11, Mir6337, Scn2a, Galnt3, Scn1a, Gm13629, Scn9a, Dhrs9, Fastkd1, ENSMUSG00000083007, Myo3b, Gm13631, Dlx2, Gm13746, Sp9, Wipf1, Evx2, Hoxd11, Hoxd10, Hoxd9, Gm28793, Haglr, Ift70b,
Ift70a2, Ift70a1, Pde11a, Cyct, Prkra, Fkbp7, Ttn, Sestd1, Zfp385b, ENSMUSG00000082046, Itga4, Cerkl, Itprid2, Frzb, Dusp19, Nup35, Zfp804a, Calcrl, Rtn4rl2, Slc43a3, Or5m3b, Agbl2, Madd, Nr1h3, Acp2,
ENSMUSG00000086206, Pacsin3, Ambra1, ENSMUSG00000075036, Creb3l1, Phf21a, Large2, D930015M05Rik, Cry2, Slc35c1, Tspan18, Cd82, Alx4, Mir129-2, Mir129b, Lrrc4c, Pamr1, Slc1a2, Gm13996, Cd59b, D430041D05Rik, ENSMUSG00000077236, Ccdc73, ENSMUSG00000098946, ENSMUSG00000099166,
ENSMUSG00000099243, Them7, Rcn1, 4930527A07Rik, Pax6, Pax6os1, BB218582, Gm13901, Mettl15, Gm45346, Fmn1, ENSMUSG00000085448, ENSMUSG00000085222, Meis2, G630016G05Rik, ENSMUSG00000086328, D330050G23Rik, Gm25189, Rasgrp1, Thbs1, Gm13986, Srp14, Bmf, Pak6, Bahd1,
Chst14, Knl1, Ppp1r14d, Rhov, Dll4, Gm14207, Nusap1, Oip5, Mga, Tmem62, ENSMUSG00000105465, Ell3, Mfap1b, ENSMUSG00000081967, Terb2, Patl2, Sord, Shf, Coxfa4l3, Slc30a4, Sema6d, Fbn1, ENSMUSG00000053615, Itpripl1, Astl,
Gpat2, Nphp1, Anapc1, Zc3h8, AI847159, ENSMUSG00000085485, ENSMUSG00000086637, ENSMUSG00000074804, Cpxm1, Vps16, Pced1a, Avp, Gfra4, Mavs, Gm39938, Rassf2, Slc23a2, Gm14051, Prokr2, Lrrn4, Fermt1, Bmp2, Snap25, Btbd3, Ism1,
Kif16bos, Pcsk2, Pcsk2os1, Ovol2, ENSMUSG00000084837, Smim26, Insm1, Gm14114, Nkx2-4, ENSMUSG00000074737, Zfp120, 3300002I08Rik, ENSMUSG00000082740, Zfp345, Acss1, E130215H24Rik, Vsx1, Entpd6, Pygb, ENSMUSG00000082341, Tmem74b, Fam110a, Scrt2, Sox12, ENSMUSG00000084935,
Rem1, Id1, Tpx2, Xkr7, Hck, Tspyl3, Pofut1, Plagl2, ENSMUSG00000079001, Commd7, Dnmt3b, ENSMUSG00000079000, Efcab8, Bpifb4, ENSMUSG00000081013, 1700003F12Rik, E2f1, Pxmp4, Rpl5-ps2, Map1lc3a, Pigu, Mir695, Procr, Eif6, Gm16098,
Gm15557, Spag4, Cnbd2, Scand1, Aar2, Samhd1, Nnat, Platr27, Snhg11, ENSMUSG00000104628, Lpin3, Gm16751, Ptprt, 9430021M05Rik, L3mbtl1, Mir7003, Gm11454, Ada, Ywhab, Wfdc10, Wfdc9, ENSMUSG00000088226, Pltp, Slc35h1, Elmo2,
Zfp663, Zfp334, ENSMUSG00000085274, Znfx1, Zfas1, Gm25878, ENSMUSG00000098430, B4galt5, Cebpb, Gm14321, Gm14235, Kcng1, Nfatc2, Sall4, ENSMUSG00000086348, Gm14260, ENSMUSG00000080415, Gm14258, Gm16796, ENSMUSG00000085158, Mc3r, Mims2, Cass4, Fam209, Pmepa1,
Pmepa1os, Rab22a, Ppp4r1l-ps, 1700010B08Rik, Vapb, ENSMUSG00000082519, Npepl1, Zfp831, ENSMUSG00000078902, Gm14325, Sycp2, ENSMUSG00000061897, Cdh4, Osbpl2, Rps21, Mir3091, Cables2, Rbbp8nl, Ogfr, Slc17a9, Chrna4, Kcnq2, Stmn3, Rtel1, Zbtb46,
Samd10, Sox18, Rgs19, ENSMUSG00000083397, Zfhx4, Hey1, Zbtb10, Ralyl, ENSMUSG00000102215, Gyg1, Pld1, Tnik, Egfem1, Lrrc34, Slc7a14, Pex5l, ENSMUSG00000106584, Gm42692, Sox2ot, Gm42693, Smim43, Bbs7, Trpc3, Bltp1, Fat4,
ENSMUSG00000086181, Slc25a31, Hspa4l, Mfsd8, Abhd18, Gm2011, 6430590A07Rik, Platr4, 2400006E01Rik, Pcdh18, 4930577N17Rik, Mgarp, Gm38160, Gm38200, Foxo1, Frem2, Trpc4, Rfxap, Ccna1, 4931419H13Rik, Sohlh2, Dclk1, Gm43548, Pfn2, Siah2,
4930593A02Rik, Med12l, Gm43570, Igsf10, Gm38186, Arhgef26, Shox2, Mlf1, Gm17402, Rarres1, Mfsd1, Tmem144, Glrb, Gucy1b1, Map9, Lrat, Rbm46os, Dchs2, ENSMUSG00000088597, Sfrp2, Gm26771, Tmem154, ENSMUSG00000089077, Gm27811, Etv3l,
Lrrc71, Bcan, Mef2d, ENSMUSG00000092876, Mir3093, Mir9-1, Rhbg, Tmem79, ENSMUSG00000096792, Slc25a44, Ubqln4, Lamtor2, Rit1, Syt11, ENSMUSG00000078684, Gon4l, Rusc1, Fdps, ENSMUSG00000105204, ENSMUSG00000105654, Slc50a1, Efna3, Adam15, Pbxip1, Pmvk,
Adar, Nup210l, Slc27a3, Chtop, S100a13, S100a1, ENSMUSG00000105819, ENSMUSG00000082826, Crct1, S100a10, ENSMUSG00000104229, Rorc, Gm43774, Gm43773, Snx27, Pip5k1a, Mir8099-1, Sema6c, Prune1, Gm37500, Arnt, Golph3l, Gm42671, Adamtsl4, Mir7014,
Ciart, Vps45, Sv2a, H3c13, ENSMUSG00000097041, Txnip, Rpl21-ps11, Ankrd35, Pias3, Nudt17, Fmo5, Prkab2, Gm42820, Gm42938, Mab21l3, Gm43241, A230001M10Rik, Ngf, Sycp1, Nr1h5, Dclre1b, Ap4b1, Gm43064, Gm24223, Ppm1j,
Rhoc, Kcnd3, Kcnd3os, Inka2, Kcna3, ENSMUSG00000098108, Kcnc4, Csf1, Gstm5, 4933431E20Rik, Gstm7, Gstm3, Gm12500, Sypl2, ENSMUSG00000105961, Gm12523, Cfap276, Elapor1, Henmt1, ENSMUSG00000051638, Eeig2, Col11a1, Dbt, Plppr4, Dpyd,
Alg14, ENSMUSG00000057359, Mir760, ENSMUSG00000105057, Gm4610, Pde5a, Ndst3, Gm16958, Neurog2, Alpk1, Tifa, Gm43697, Pla2g12a, Casp6, Ostc, Lef1os1, Papss1, ENSMUSG00000106313, Tet2, Gm42567, Tacr3, Slc9b1, Manba, Nfkb1, Slc39a8,
Mir6380, Dnajb14, Dapp1, Metap1, Gbp7, Gbp3, Sh3glb1, ENSMUSG00000085773, Ddah1, Lpar3, Ttll7, Adgrl2, Ptgfr, Gm43618, Gm43859, St6galnac5, St6galnac3, 5730460C07Rik, AI606473, Lhx8, Negr1, ENSMUSG00000085084, Gm43314, Lrrc7, Depdc1a,
Wls, Lyn, Plag1, Chchd7, Fam110b, Nsmaf, Tox, Chd7, Clvs1, ENSMUSG00000085558, Gm11827, Rbm12b2, Gm11839, Gm11841, Rbm12b1, Triqk, Gm11837, Rmdn1, Ggh, Prdm13, Tstd3, Pnisr, Pou3f2, Mms22l, Klhl32,
Bach2os, ENSMUSG00000081592, Srsf12, Cfap206, Lingo2, Gm12381, Rigi, Aptx, Gm25637, Aqp3, Nol6, Gm12406, Cntfr, Phf24, Dnajb5, ENSMUSG00000096974, Atp8b5, Fam221b, Tmem8b, Melk, ENSMUSG00000102880, 5730488B01Rik, Grhpr, Zbtb5, 1700055D18Rik,
Fbxo10, Trmt10b, Igfbpl1, Tmod1, Anks6, Plppr1, Zfp189, Mrpl50, Grin3a, Smc2, Smc2os, Or13c25, Nipsnap3a, Abca1, Lexis1, Fsd1l, Klf4, Tmem245, Frrs1l, Gm12538, Zkscan16, Hsdl2, ENSMUSG00000096713, Slc31a2, Bspry,
Col27a1, Tnc, Trim32, Brinp1, Rasef, ENSMUSG00000085034, Kdm4c, ENSMUSG00000085482, Ptprd, Lurap1l, Gm11248, Haus6, Slc24a2, ENSMUSG00000054351, Dmrta1, Elavl2, Mir6402, Junos, Fggy, Kank4, Foxd3, ENSMUSG00000086096, ENSMUSG00000092763, Itgb3bp, Pgm1,
Cachd1, Raver2, Ak4, Lepr, Pde4b, Sgip1, Dab1, Prkaa2, Pcsk9, Pars2, Acot11, Ssbp3, Tmem59, Tceanc2, Yipf1, Glis1, ENSMUSG00000092723, Gm12899, Lrp8, Lrp8os3, Magoh, Shisal2a, Zfyve9, Rab3b, Ttc39a,
Ttc39aos1, Dmrta2, ENSMUSG00000085256, Gm12830, ENSMUSG00000085323, Tal1, Pdzk1ip1, Cyp4x1, Cyp4x1os, Mob3c, Dmbx1, ENSMUSG00000028700, Gm12951, Mast2, Ipp, Tmem69, Akr1a1, ENSMUSG00000086417, Rpl36-ps8, Urod, ENSMUSG00000086890, ENSMUSG00000070834, ENSMUSG00000096280, 1700012C08Rik, Rnf220,
ENSMUSG00000087228, Klf17, Atp6v0b, Artn, Gm12868, Svbp, Rimkla, Gm8439, Exo5, Zfp69, Ppt1, Mycl, Hpcal4, Macf1, Ndufs5, 1700021L23Rik, ENSMUSG00000088933, Pou3f1, ENSMUSG00000098760, Inpp5b, Maneal, Map7d1, Ago1, Ago4, Tmem35b,
Dlgap3, Gja4, Gjb3, Yars1, S100pbp, Tssk3, Fam229a, Gm12979, Ptp4a2, ENSMUSG00000073753, Pef1, Fabp3, ENSMUSG00000073752, Nkain1, Pum1, ENSMUSG00000084869, ENSMUSG00000080597, Taf12, Rab42, Snora16a, Snhg12, ENSMUSG00000105911, Smpdl3b, ENSMUSG00000081647, Fgr,
Gpr3, Cd164l2, Map3k6, Trnp1, Gpn2, Sfn, Hmgn2, Lin28a, Gm13061, Sh3bgrl3, Cnksr1, Zfp593, Slc30a2, Paqr7, Man1c1, Grhl3, Lypla2, E2f2, Tcea3, Zfp46, ENSMUSG00000085833, Hspg2, Ldlrad2, Alpl, Ece1,
Kif17, AB041806, Pla2g2c, Ubxn10, Tmco4, ENSMUSG00000092909, Gm52956, ENSMUSG00000080708, ENSMUSG00000094359, Klhdc7a, Mir2139, Rcc2, Gm13059, Fhad1, ENSMUSG00000110067, Gm22039, ENSMUSG00000028590, Tnfrsf1b, Zfp268, Gm13231, ENSMUSG00000082334, Gm13238, ENSMUSG00000073716, ENSMUSG00000082248, Mfn2,
Plod1, Mad2l2, Ubiad1, Mtor, Gm15969, Tmem201, Mir34a, Gm37795, Eno1, Gm16079, Plekhg5, Hes2, Hes3, Trp73os, Tprg1l, Megf6, ENSMUSG00000084987, Prdm16, Prdm16os, Prxl2b, Prkcz, Gabrd, Cfap74, Tmem52, Mxra8,
Mxra8os, AW011738, Mterf1a, Mterf1b, Sri, Rundc3b, Abcb4, Grm3, Sema3d, Sema3a, Pclo, Cacna2d1, ENSMUSG00000096936, Gsap, Fgl2, A930003O13Rik, ENSMUSG00000098903, ENSMUSG00000106269, Kmt2e, Klhl7, Tmub1, ENSMUSG00000105858, Agap3, ENSMUSG00000104190, Drc11l,
ENSMUSG00000067719, Chpf2, Prkag2, 2900005J15Rik, ENSMUSG00000088842, Kmt2c, Gm43143, Htr5a, 9530036O11Rik, Mnx1, Tyms, Gm4961, Garem2, 3110082J24Rik, Drc1, Slc30a3, Trim54, Mpv17, Ift172, Gm43809, Gm43312, Spon2, Gm43851, Fgfr3, Nsd2,
Nicol1, Nat8l, Zfyve28, Cfap99, Gm43458, Sh3bp2, Add1, Mir7036b, Adra2c, 4930478P22Rik, E130018O15Rik, Hmx1, Cpz, Sh3tc1, Ablim2, Afap1, Tada2b, Cfap184, D5Ertd579e, Crmp1, Evc, Stk32b, Otop1, Rab28, Gm43020,
Gm43182, Prom1, ENSMUSG00000072962, Kcnip4, Sod3, Pi4k2b, Slc34a2, ENSMUSG00000090642, Sel1l3, Stim2, Pcdh7, 4932441J04Rik, Nwd2, ENSMUSG00000104868, Fam114a1, Mir574, Tmem156, Pds5a, N4bp2, ENSMUSG00000106978, 9130230L23Rik, Gm43323, ENSMUSG00000106706, Uchl1, Uchl1os,
Gm43279, Gabrb1, ENSMUSG00000105489, Corin, Zar1, Fryl, ENSMUSG00000107272, Lrrc66, Scfd2, Gsx2, Gm42803, Kdr, Clock, Gm7467, Cracd, ENSMUSG00000103529, Igfbp7, Epha5, ENSMUSG00000106282, Gm11116, Rufy3, Slc4a4, Adamts3, Rassf6, Mthfd2l,
Sdad1, Cxcl10, Ccdc158, Sowahb, Bmp2k, Gm9484, Vamp9, ENSMUSG00000089062, Gm17092, Mrps18c, Helq, Gm43511, Abraxas1, Gm43514, Nkx6-1, ENSMUSG00000104684, ENSMUSG00000097877, Lrrc8b, Lrrc8c, Barhl2, Gm26872, Hfm1, Brdt, Glmn, Rpap2,
Gm26692, ENSMUSG00000105421, ENSMUSG00000090030, Ube2d2b, ENSMUSG00000072769, Tmem271rt, Atp5me, ENSMUSG00000118523, ENSMUSG00000072762, Gm15446, Zfp932, ENSMUSG00000097863, P2rx2, Gm42596, Galnt9, Ttc28, Gm42778, E130006D01Rik, Lhfpl7, Wscd2, Tmem119, Ssh1, Gltp, Tchp, Git2,
Ankrd13a, 4930515G01Rik, Gm9936, Acads, Unc119b, Pop5, Gm13832, Msi1, ENSMUSG00000107353, Gm13838, Hspb8, Taok3, Pebp1, Vsig10, ENSMUSG00000072688, Nos1, Tesc, Gm42545, Hrk, Gm30657, Lhx5, Lhx5as1, Slc8b1, Rasal1, Gm15749,
Oas1c, Oas1b, Trafd1, Gm42020, Adam1b, ENSMUSG00000104999, Mapkapk5, Adam1a, Gm42878, Hvcn1, Arpc3, Camkk2, Gm43684, Gm15751, Gm42651, Hip1r, Abcb9, Cdk2ap1, Tctn2, Tmem132b, Glt1d1, Psph, Cct6a, Sumf2, Chchd2l2,
Nupr2, Kctd7, Gm42897, Galnt17, Castor2, Gm15627, Gtf2i, ENSMUSG00000072573, Cldn4, Cldn3, Trim50, Gm43091, Hspb1, Sh2b2, ENSMUSG00000086220, Vgf, Zscan21, Mblac1, Zfp68, Gm42815, A430033K04Rik, Pdgfa, Ints1, Mad1l1, Lfng,
Gm43703, Iqce, Brat1, Amz1, Papolb, Radil, Slc29a4, ENSMUSG00000097559, BC030343, Gm42504, Kdelr2, Gm20635, Fam220a, Smim10l3, ENSMUSG00000097287, ENSMUSG00000075569, Bri3, Gm15709, Tmem130, Smurf1, 4930573C15Rik, Lnx2, Rps10-ps4, Gm15721, Slc7a1,
Gm42791, 5930430L01Rik, Alox5ap, Tex26, ENSMUSG00000106674, Gm42557, Fry, N4bp2l1, Stard13, Vps50, Calcr, Tfpi2, Gng11, Col1a2, Gm43921, Pon3, Pon2, Asb4, Gm20619, Dlx6, Dlx5, A430035B10Rik, Tmem106b, 1700016P04Rik, Gpr85,
Cav2, Cav1, ENSMUSG00000098525, Cped1, Wnt16, Fezf1, C130093G08Rik, Cadps2, Gpr37, Lrrc4, LOC118567373, Hilpda, ENSMUSG00000092956, Kcp, ENSMUSG00000097137, Tspan33, Strip2, Smkr-ps, Klhdc10, 1700012C14Rik, Gm37728, Gm13848, Gm43154, Gm1401, Gm13853,
Akr1b10, Wdr91, Slc23a4, Chrm2, 9330158H04Rik, Ptn, D630045J12Rik, Ift56, Klrg2, 1700025N23Rik, Kdm7a, Gm49041, 8030453O22Rik, Adck2, Tmem178b, Gm26833, Dennd11, Trbv31, Tcaf1, Tpk1, Cntnap2, Zfp777, ENSMUSG00000092928, Zfp862-ps, Atp6v0e2,
1700026J14Rik, Lrrc61, Gimap9, Gm7932, Aoc1l3, Igf2bp3, Npy, Spmip4, Mir148a, Gm6559, Nfe2l3, Snx10, Gm15050, 5730596B20Rik, Hoxa4, Hoxa11, ENSMUSG00000086427, ENSMUSG00000098435, ENSMUSG00000098717, ENSMUSG00000098969, ENSMUSG00000102373, Hoxa13, ENSMUSG00000098484, Evx1os, Gm24355,
Tril, Prr15, 9130019P16Rik, Wipf3, Fkbp14, Mturn, Gm28402, Mindy4, Lsm5, Ppm1k, Herc6, Vopp1, Herc3, Nap1l5, Gprin3, Snca, Qrfprl, Ndnf, Tacstd2, Rpl34-ps1, Gm44427, Atoh8, Usp39, Rnf181, Vamp8,
Kcmf1, Gm44202, Dqx1, Lbx2, Wbp1, Rtkn, 1700003E16Rik, Wdr54, Dctn1, Dysf, ENSMUSG00000088849, Gm5878, Spr-ps1, Egr4, Tgfa, Anxa4, Aak1, 2610306M01Rik, Antxr1, Gm44414, Aplf, E230015B07Rik, ENSMUSG00000108227, Ruvbl1, Abtb1,
Gm15612, Podxl2, Tpra1, 4933427D06Rik, Plxna1, Chchd6, Cfap100, Klf15, Aldh1l1, Hdac11, Fbln2, Wnt7a, ENSMUSG00000108804, ENSMUSG00000108574, ENSMUSG00000087317, Prickle2, Gm44315, Gpr27, Pdzrn3, Setmar, ENSMUSG00000098674, Mir7661, Gm16433, Lmcd1, Lhfpl4,
Camk1, Tada3, Arpc4, Rpusd3, Il17re, Prrt3, Pparg, Cand2, Mir7660, Efcab12, Plxnd1, ENSMUSG00000092625, ENSMUSG00000042087, Ret, Zfp248, Zfp9, Cacna1c, Fbxl14, Tmem121b, Bcl2l13, Tuba8, Gdf3, Foxj2, Gm26826, Clstn3,
Mir141, Gm29008, Grcc10, Rnu7, Atn1, Gm45234, Eno2, Ptms, ENSMUSG00000065765, Pianp, Ing4, Gm44597, Acrbp, 4930557K07Rik, ENSMUSG00000030337, Ltbr, Cd9, ENSMUSG00000101162, Ano2, Kcna1, Dyrk4, Gm42738, ENSMUSG00000107946, Clec2d, 2310001H17Rik,
Gm47861, Gm17089, Gm34391, Ptpro, Eps8, Plekha5, St8sia1, Bcat1, Etfrf1, Dnai7, ENSMUSG00000067344, Gm43909, Fgfr1op2, Ints13, Stk38l, Ppfibp1, Mrps35, Ergic2, 4732416N19Rik, Tmtc1, Myadm, Gm9567, Oscar, Rdh13, Eps8l1,
Gm15873, Syt5, Tmem86b, Cox6b2, Il11, Isoc2a, Sbk2, Ccdc106, Gm15510, Zfp583, Gm16306, Smim17, Or10am5, Zfp954, Zik1, Nlrp4b, Zfp329, Zscan22, Zfp324, Mzf1, Inafm1, Ccdc9, Bbc3, Tmem160, Ap2s1,
Pnma8c, Mill2, Ccdc61, Nova2, Mypop, ENSMUSG00000074355, Irf2bp1, Sympk, Six5, Gpr4, Vasp, Klc3, Mark4, Exoc3l2, Ppp1r37, Tomm40, Lncob1, Nectin2, Bcl3, Gm19345, Ceacam19, Igsf23, Zfp108, Zfp93, Zfp94,
Plaur, Xrcc1, Phldb3, Gm5893, Arhgef1, Rabac1, ENSMUSG00000108304, Hnrnpul1, Cyp2s1, Gm46015, Itpkc, Coq8b, Shkbp1, Zfp850, Eid2, Dll3, Lrfn1, Sirt2, Nfkbib, Ech1, Capn12, ENSMUSG00000109307, Map4k1, Eif3k, Gm26604,
Catsperg1, Ppp1r14a, Sipa1l3, Wdr87, Zfp30, Zfp790, Zfp420, Gm26920, Zfp566, Clip3, Alkbh6, Arhgap33os, Arhgap33, Proser3, Mir9769, Hspb6, Psenen, U2af1l4, Gm49396, Cox6b1, Gramd1a, Gm12783, Gm12778, ENSMUSG00000086631, Rhpn2,
Gm44882, Zfp536, Zfp939, ENSMUSG00000046372, AI987944, Gm17102, Gm17217, 2610021A01Rik, Zfp977, Zfp976, Zfp975, Gm2381, ENSMUSG00000092191, Zfp936, EU599041, Ctu1, ENSMUSG00000108783, Klk13, Klk9, Klk8, 2310002F09Rik, Klk1, Aspdh, Kcnc3, ENSMUSG00000109491,
Izumo2, ENSMUSG00000109198, Snord35a, Rpl13a, Gm45713, Flt3l, Tead2, Trpm4, Lin7b, Ntf5, Lhb, Gys1, Ruvbl2, Bcat2, Fut2b, Grin2d, Odad1, Gm45442, ENSMUSG00000109962, Kcnc1, Tph1, Ptpn5, Nav2, Dbx1, Htatip2,
Nell1, Ano5, Slc17a6, Svip, Gabra5, Gm38393, Snrpn, Snurf, Mkrn3, Peg12, ENSMUSG00000108620, Gm44752, Lrrk1, 4833412C05Rik, Igf1r, Fam169b, ENSMUSG00000086628, Gm38584, Rgma, A730056A06Rik, Gm44645, ENSMUSG00000108812, Gm44738, Gm4971, St8sia2,
ENSMUSG00000069196, Klhl25, ENSMUSG00000059146, ENSMUSG00000052629, Gm44815, Abhd2, ENSMUSG00000108387, Rlbp1, Polg, ENSMUSG00000108599, Mir9-3, Gm45168, Gm45169, LOC118567517, Kif7, ENSMUSG00000108506, Mesp2, Gm44951, Idh2, Cib1, Gdpgp1, Man2a2, Crtc3, Iqgap1, Ndufs6b,
Cpeb1, ENSMUSG00000109401, 2900076A07Rik, Gm18806, Tm6sf1, Hdgfl3, Gm22177, Arnt2, Grm5, Rab38, Fzd4, Prss23, Gm44861, Ccdc89, Tmem126b, Ankrd42, Gm37008, Tenm4, Aqp11, Lrrc32, ENSMUSG00000109149, ENSMUSG00000091496, Gm18943, Serpinh1, ENSMUSG00000097974,
Tpbgl, Gm15635, Coa4, ENSMUSG00000108866, Fam168a, Arap1, ENSMUSG00000110239, ENSMUSG00000073985, Rhog, Or52n4, ENSMUSG00000086414, Syt9, Gm44773, Ric3, Lmo1, Dennd5a, ENSMUSG00000089306, Adm, Galnt18, Rassf10, Spon1, Pde3b, 4933406I18Rik, Cyp2r1, Calca,
1110004F10Rik, ENSMUSG00000087621, Nucb2, Syt17, B230311B06Rik, Gm45236, ENSMUSG00000108979, Gprc5b, ENSMUSG00000109404, Gm9165, Dctn5, Palb2, Chp2, Prkcb, Gm45191, Gm27040, Nsmce1, Il4ra, Nupr1, ENSMUSG00000082922, Ypel3, ENSMUSG00000055323, Tlcd3b, ENSMUSG00000064429, Qprt,
Zfp764l1, ENSMUSG00000074184, Prr14, Phkg2, Gm28198, ENSMUSG00000099579, Ctf1, Fbxl19, Zfp668, Zfp646, Kat8, Tial1, Gm32816, Acadsb, Ikzf5, Hmx2, Gpr26, Gm10584, Gm16764, Fgfr2, Insyn2a, Mgmt, Gm18258, Jakmip3, Dpysl4,
Pwwp2b, Kndc1, Spef1l, Zfp941, Urah, Bet1l, Ric8a, Gm45785, Ifitm2, Gm45717, Ifitm1, B4galnt4, Sigirr, Ano9, Sct, Eps8l2, Cend1, Pnpla2, Tollip, ENSMUSG00000109936, Tnnt3, Igf2, Tspan32os, Gm37364, Phlda2,
Tnfrsf23, Osbpl5, Mrgpre, Shank2, Ppfia1, Fadd, Ano1, Gm44930, Fgf3, Insr, Zfp358, Rps23rg1, Cd209f, Prr36, Lrrc8e, Cers4, Zfp958, Gm45075, Tnfsf13b, 9530052E02Rik, Spaca7b, ENSMUSG00000109772, ENSMUSG00000092656, Sox1, ENSMUSG00000086770,
Mir9768, Adprhl1, Gm25014, Tfdp1, Gas6, Fbxo25, Tdrp, Gm37844, Csmd1, ENSMUSG00000095766, Nek5, Mrps31, Ank1, Adam32, Htra4, Hgsnat, Fnta, Adrb3, Unc5d, Gm26978, Saraf, Gm35021, Cldn23, Slc7a2, Pdgfrl,
ENSMUSG00000085445, Asah1, Cyp4v3, Tlr3, Gm45542, Sorbs2, Pdlim3, Ufsp2, Cfap96, Helt, Acsl1, ENSMUSG00000110246, 1190028D05Rik, Hand2os1, Galnt7, ENSMUSG00000110289, ENSMUSG00000070023, Nek1, Cbr4, Tll1, Naf1, 1700125H03Rik, ENSMUSG00000110514, ENSMUSG00000111594, Gmip,
Yjefn3, Tm6sf2, ENSMUSG00000087408, Rex1bd, Isyna1, Ssbp4, Ifi30, ENSMUSG00000110575, Mir7240, Kcnn1, Ocel1, Gtpbp3, Tmem221, Colgalt1, Unc13a, Tpm4, Cib3, Gm7943, ENSMUSG00000110429, Rasd2, Nr3c2, Ednra, 1700092C02Rik, Ttc29, Pou4f2,
Lsm6, Frem3, Gm45872, Inpp4b, Misp3, Mir1199, Gm37352, Zswim4, Mri1, Cacna1a, ENSMUSG00000086067, Trmt1, G430095P16Rik, Nfix, Syce2, Get3, Wdr83, Wdr83os, Cbln1, Gm2694, Nkd1, Nod2, Sall1, Tox3, Gm6658,
Gm22428, Gm45428, Gm45290, Irx3, ENSMUSG00000046413, Gm28516, Mmp2, Slc6a2, ENSMUSG00000093005, Mt3, Kifc3, Gm31224, Csnk2a2, 4933406B17Rik, Cdh8, A330008L17Rik, Gm45258, Phaf1, Hsf4, Nol3, Fhod1, Slc9a5, Ripor1, Thap11, Nrn1l,
Slc7a6, Zfp90, ENSMUSG00000060019, 1110028F18Rik, Has3, Nqo1, D030068K23Rik, Mtss2, Fcsk, Ddx19b, Mlkl, Wdr59, Kars1, Terf2ip, Adamts18, Nudt7, Vat1l, Dynlrb2, Cdyl2, 1700030J22Rik, Cmip, Plcg2, ENSMUSG00000110453, Meak7, Cotl1,
6430548M08Rik, A330074K22Rik, Gse1, 1700016A09Rik, Foxc2, 1700018B08Rik, Gm27045, Gm37497, Banp, Gm27011, Mir7237, Cyba, Cbfa2t3, Acsf3, Gm39271, Spata2l, Spire2, Dbndd1, Gm45866, Galnt2, Trim67, Disc1, Sipa1l2, Map10, Ntpcr,
Gm10722, Gm10720, Gm10719, Gm10715, Mir101c, Alkbh8, Cwf19l2, Msantd4, Gria4, Pgr, ENSMUSG00000111648, Ccdc82, Endod1, Amotl1, ENSMUSG00000111085, ENSMUSG00000111330, Fut4, Vstm5, Slc36a4, Fat3, Shfl, Gm23008, Eif3g, Dnmt1, S1pr2,
Icam1, ENSMUSG00000110915, Qtrt1, Gm16853, Angptl8, Rab3d, Epor, Zfp872, Gm48478, Bmper, Eepd1, Acad8, Thyn1, Ntm, Adamts15, Adamts8, ENSMUSG00000111673, ENSMUSG00000111468, Gm31408, Arhgap32, Fli1, Kirrel3, St3gal4, 4930581F22Rik, Dcps,
ENSMUSG00000066771, Gm48716, Tmem218, Slc37a2, Gm48081, Ccdc15, Robo3, Gramd1b, Clmp, Gm48565, Jhy, Ubash3b, 4930546K05Rik, Gm47542, Gm26306, Gm30671, Phldb1, Arcn1, Cd3e, Gm48720, Gm47964, Tmprss13, Dscaml1, 4833428L15Rik, Bud13,
2900052N01Rik, Gm31816, Htr3a, Usp28, Drd2, Ankk1, Ttc12, Tex12, Exph5, 4930550C14Rik, Acat1, Tnfaip8l3, Dmxl2, Crabp1, Chrna5, Chrnb4, Tmem266, Sin3a, Mpi, Cplx3, Arid3b, Sema7a, ENSMUSG00000097604, Loxl1, ENSMUSG00000103486,
Hexa, Gramd2a, ENSMUSG00000087239, Gm34424, ENSMUSG00000111232, Spesp1, Anp32a, Cln6, ENSMUSG00000094201, Skor1, Snapc5, Megf11, Igdcc3, ENSMUSG00000095738, ENSMUSG00000095892, Clpx, Pdcd7, Rasl12, Plekho2, Pif1, Gm55596, Pclaf, Snx22, Usp3, Ca12,
Aph1b, ENSMUSG00000089450, M5C1000I18Rik, C2cd4b, Foxb1, Tcf12, Zfp280d, Gm27253, Gm27255, Mns1, Rfx7, 4930509E16Rik, ENSMUSG00000104273, Pygo1, Gm44503, Dnaaf4, ENSMUSG00000096559, Onecut1, Gm5366, ENSMUSG00000109032, ENSMUSG00000111335, Ooep, Cgas, Col12a1, ENSMUSG00000088908,
Htr1b, Hmgn3, Gm29054, Tent5a, ENSMUSG00000056031, Dop1a, Snap91, Ripply2, Nt5e, Gm20537, Zfp949, ENSMUSG00000096191, Ctsh, Tbc1d2b, Zic4, Slc9a9, ENSMUSG00000056418, Spsb4, Rbp1, Mrps22, Prr23a1, Prr23a2, Faiml, Sox14, ENSMUSG00000099631,
Ppp2r3a, Ky, Gm47416, ENSMUSG00000089497, Gm28548, Mrpl3, Pik3r4, Twf2, Poc1a, Dusp7, Acy1, Abhd14b, Abhd14a, Pcbp4, Gm28959, Gpr62, Grm2, Tex264, Cish, Gm17040, Hemk1, 6430571L13Rik, Slc38a3, Inka1, 4921523L03Rik,
Ip6k1, 4930535L15Rik, Amigo3, Rnf123, Bsn, Gm37247, Nicn1, Gm37401, Lamb2, Qars1, ENSMUSG00000092915, Mir191, P4htm, Slc25a20, Ip6k2, Nckipsd, Gm37714, ENSMUSG00000103785, Cspg5, Kif9, Klhl18, Prss42, Prss50, Cripto, Lrrc2,
Trank1, Arpp21, 2900079G21Rik, Gm52983, Tgfbr2, Rbms3, ENSMUSG00000097240, Itga9, Gm2415, Gm16295, Ctdspl, Mir26a-1, Dlec1, Myd88, Xylb, Acvr2b, Scn5a, Gorasp1, Ttc21a, Gm26448, Entpd3, Ulk4, ENSMUSG00000110863, Cck, Vipr1,
Lyzl4, Sec22c, Snrk, Gm26797, Gm47128, 9530059O14Rik, Cdcp1, Limd1, Ccr9, Slc6a20a, Gm17200, 2010315B03Rik, Ccdc22, Gm36995, Syp, Plp2, Gpkow, Tfe3, Slc35a2, Pqbp1, Timm17b, Eras, Gm6787, Tbc1d25, Ftsj1,
Lancl3, Dynlt3, Rpgr, Bcor, ENSMUSG00000065813, Gm14636, Chst7, Slc9a7, Usp11, Elk1, Pgrmc1, Akap17b, Slc25a43, Septin6, ENSMUSG00000080942, Zbtb33, C1galt1c1, Stag2, Gm37564, Smarca1, Zdhhc9, Bcorl1, Elf4, Aifm1, Zfp280c,
Slc25a14, Firre, Gpc3, ENSMUSG00000086173, Ccdc160, ENSMUSG00000087365, ENSMUSG00000081119, ENSMUSG00000086711, Zfp449, Smim10l2a, Gm2155, Slc9a6, Fhl1, Fgf13, Mcf2, Sox3, ENSMUSG00000087565, Fmr1nb, Ids, Tmem185a, Mtmr1, Cd99l2, Hmgb3, Vma21, Cetn2,
Nsdhl, Slc6a8, Pdzd4, Renbp, Gdi1, Plxna3, Fam3a, Mpp1, ENSMUSG00000082244, ENSMUSG00000083736, Rab39b, Gm25421, Dxz4, Tbl1x, Prrg1, Tmem47, Gm14769, ENSMUSG00000082728, ENSMUSG00000082776, Arhgef9, Gm14807, Msn, Stard8, Efnb1, Pja1,
Eda, Otud6a, Pdzd11, Kif4, Gdpd2, Dlg3, Slc7a3, Gjb1, Taf1, Nhsl2, Rtl5, Cited1, Hdac8, Nap1l2, Cdx4, Gm26952, Jpx, ENSMUSG00000099189, Rlim, Nexmif, Zdhhc15, Pbdc1, Magt1, Cox7b, ENSMUSG00000081081,
Pgk1, Taf9b, Itm2a, Chmp1b2, Tent5d, Brwd3, 2810403D21Rik, Hmgn5, Rps6ka6, Apool, Zfp711, Dach2, Ube2dnl1, Nap1l3, Cstf2, Trmt2b, Taf7l, Timm8a1, Gla, Hnrnph2, Armcx4, B230119M05Rik, Armcx1, Armcx6, Tceal8,
Bex3, Tmsb15l, Tmsb15b1, ENSMUSG00000083445, ENSMUSG00000081349, Il1rapl2, Pwwp3b, Trap1a, Tbc1d8b, Ripply1, ENSMUSG00000086441, Frmpd3, Irs4, ENSMUSG00000086426, Nxt2, ENSMUSG00000081568, Tmem164, Amot, Gm15074, Lrch2, Tro, Maged2, Gm15138, Hsd17b10, Ribc1,
Smc1a, Kantr, Mageh1, 9530051G07Rik, Rragb, Cypt3, Nbdy, ENSMUSG00000109128, Klhl34, Sh3kbp1, Map3k15, Phka2, Cdkl5, Scml2, Pir, Glra2, Gemin8, Egfl6, Prps2, Msl3, Hccs, Gm15246, Gm15726, Eif2s3y, Uty

Transcription factor: Rara (retinoic acid receptor, alpha)
